Organism: Homo sapiens
Source: ScType database
Tissue: Immune_plus

Expressed markers (25):
CD33, S100A9, CST3, CD3D, IL3RA, CD14, Elane1, FUT4, MS4A7, CD3E, CD68, CEACAM8, CD247, S100A8, CDKN1C, FCGR3B, HLA-DR, FCGR3A, CD3G, FCER1G, ITGAX, RHOC, ITGAM, C1QC, LST1

Markers expected to be absent (1):
NCAM1

Cell type: Non-classical monocytes, Immune_plus
